Structure: ABalpaappa
Species: Caenorhabditis elegans
Database: Alliance of Genome Resources curated wild-type expression
Description: embryonic cell
Identifier: WBbt:0006432
Parent terms: is a embryonic cell

Genes expressed here (2):
- elt-6 (Transcription factor elt-6): (Nematoda Life Stage, in situ reporter) PMID:11532911
- egl-18 (Putative transcription factor egl-18): (Nematoda Life Stage, in situ reporter) PMID:11532911
